Transcription factor: DZIP1 (DAZ interacting zinc finger protein 1)
Species: Homo sapiens
Database: ChEA3 tissue library, adipose
Content: genes co-expressed with the factor in samples of this tissue

Co-expressed genes (300):
POGLUT2, PDIA4, PTK7, FKBP10, JAM3, ABCC4, SPOCK1, AHRR, STT3A, HIF1A, TMEM263, GPX8, KDM5B, B3GNT9, CALU, TRAM2, OSMR, SLC38A2, LMAN1, PYCR1, GPSM1, MEIS3, TXNDC5, F2R, TWSG1,
PTTG1IP, SCRN1, MINAR1, NUDT11, C14orf132, TARS1, HSPA13, SEC61A1, ELOVL4, HCN2, RAB34, DKK3, HYOU1, GANAB, ZNF497, SAMD15, SHMT2, LAMB1, POLR3D, CPLANE2, NCS1, P3H4, SEC24D, UBFD1, NIPSNAP1,
UGGT2, RAI14, P3H1, THSD4, ZNF286A, COPB2, TUSC3, PLOD1, UBE2Z, CCDC8, FAF2, EXT2, DPY19L1, LPAR1, BCAT1, TPST1, ZSCAN23, IGF2BP3, ZFP69B, G3BP2, GTF3C4, P4HB, ZNF229, SLC2A10, SOX12,
MRC2, CAPRIN1, IGF2BP2, ADAM9, MORF4L2, ZMAT3, TMED3, POPDC3, P4HA2, TES, DDOST, MTHFD2, SERPINH1, TMED7, SMIM13, FKBP14, BEND6, NSF, RAB23, ARMCX2, CKAP4, LRRC8D, KIF3C, MPZL1, MINPP1,
WEE1, COL1A2, OSTC, COPB1, SMARCA1, ALDH18A1, TSPAN5, DEPDC7, PRKCA, NEK6, IARS1, SIX4, ATP8B2, CBS, B4GALNT4, ZNF425, TBL2, ARSJ, PSAT1, APBA2, IGF2BP1, CHPF2, KIRREL1, PRNP, PCDHGB4,
FAM171B, GARS1, TLCD3A, HAGHL, SRPK1, FKBP7, PFKM, MCFD2, MAGED1, TXLNA, RAD1, RNF24, TRIM32, NAT14, GLG1, IKBIP, LLGL1, TPBG, C8orf88, ADAM10, SLC38A1, GTF3C1, EPRS1, TXNRD1, EMC1,
XPOT, BAG2, MMP14, GALNT10, FRMD6, LRRC42, LAPTM4B, GOLM1, TMTC3, NRSN2, THG1L, PDLIM4, SEC31A, HEATR6, PRMT6, PNMA2, CBX6, SLC35B2, CCDC136, CHEK1, P4HA1, BASP1, HPS3, MAN2A1, GPRIN1,
IPO7, FAP, CLIC4, PRRC1, HYCC1, FN1, TMEM39A, KDELR2, ROR2, PPAT, TSPYL3, CLIP2, YARS1, GPR156, CNTNAP1, CCDC74A, FAS, TNFRSF10B, PLOD3, LRP12, SNX18, WIPI1, LAYN, P3H3, TLCD5,
SPEG, COL5A2, CBARP, NAB2, RPN2, IFT80, COL3A1, SECTM1, SLC7A11, ARMC9, SH3BP4, CYP1B1, ENTPD7, PFN2, ZNF214, FAM114A1, ALG2, NIBAN2, CANT1, LSM11, DDB1, SQLE, MYOF, EMILIN1, USP22,
MBOAT2, ASAP3, HDLBP, PDIA6, PAPPA, CERCAM, CLSTN1, CDCA7L, CCDC78, DPY19L3, FZD1, VDR, FAM3C2P, ERBB2, UGDH, AFAP1, AP3B1, CCDC74B, SPAG4, FEZ1, PLIN3, CACNG7, FZD2, MAP1A, MEX3A,
DDAH1, PIK3R2, YEATS2, GMPS, TRIM37, EVC, KCTD17, CDH11, NOMO1, FAM167A, TRAF4, DLL3, PLXNA1, MTHFD1L, SYNGR3, RBBP8, ZBTB12, IER5L, MAGED4B, MBOAT7, ARCN1, MTCL1, ERCC2, LAMC1, GPR161,
GDF1, NCDN, MARS1, FKRP, GZF1, SLC16A4, SEPTIN9, SH3PXD2B, ARSB, TENM3, RELL2, MSANTD3, CLDN12, GPX7, KBTBD6, SHC3, WASF1, VASN, FLNA, SET, CNN2, GOT2, SLC9D1, KDM1A, PIGK
